Phenotype: pointed snout
Species: Mus musculus
Database: Mouse Genome Informatics, Mammalian Phenotype annotations of single-gene genotypes
Description: muzzle tapers to a small tip, sharper angle than wild type
Identifier: MP:0000448
Parent terms: is a abnormal snout morphology

Genes whose perturbation gives this phenotype (11):
- Cask (calcium/calmodulin dependent serine protein kinase): Cask<Tg(Bnlf1)1Wln>/Cask<Tg(Bnlf1)1Wln> PMID:8494785; Cask<Tg(Bnlf1)1Wln>/Y PMID:8494785
- Cbs (cystathionine beta-synthase): Cbs<tm1Unc>/Cbs<tm1Unc> PMID:15386278
- Egfr (epidermal growth factor receptor): Egfr<tm1Rdk>/Egfr<tm1Rdk> PMID:10319864
- Far (first arch): Far/Far PMID:7440954
- Gja1 (gap junction protein, alpha 1): Gja1<tm1Kdr>/Gja1<tm1Kdr> PMID:11076975
- Kmt2a (lysine (K)-specific methyltransferase 2A): Kmt2a<tm2(MLLT3)Thr>/Kmt2a<tm2(MLLT3)Thr> PMID:16551973
- Lef1 (lymphoid enhancer binding factor 1): Lef1<tm1Rug>/Lef1<tm1Rug> PMID:7958926
- Mks1 (MKS transition zone complex subunit 1): Mks1<hlb614>/Mks1<hlb614> PMID:21045211
- Pax7 (paired box 7): Pax7<tm1Pgr>/Pax7<tm1Pgr> PMID:8631261; Pax7<tm2Pgr>/Pax7<tm2Pgr> PMID:8631261
- Prdm16 (PR domain containing 16): Prdm16<Gt(OST67423)Lex>/Prdm16<Gt(OST67423)Lex> PMID:20007998
- Prrx1 (paired related homeobox 1): Prrx1<tm1Tex>/Prrx1<tm1Tex> PMID:7758948
